GO term: activin receptor complex
Species: Danio rerio
Database: Gene Ontology annotations
Description: A protein complex that acts as an activin receptor. Heterodimeric activin receptors, comprising one Type I activin receptor and one Type II receptor polypeptide, and heterotrimeric receptors have been observed.
Identifier: GO:0048179
Parent terms: is a plasma membrane signaling receptor complex; is a serine/threonine protein kinase complex
Aspect: cellular component
Evidence codes: IBA biological aspect of ancestor

Genes annotated directly: part of, IBA (5):
acvr1ba, acvr1bb, acvr1c, acvr2bb, tgfbr2l
